Organism: Homo sapiens
Source: GenCC gene-disease validity submissions

Genes (1):
- ACAT1 (acetyl-CoA acetyltransferase 1): definitive (autosomal recessive, Ambry Genetics); definitive (autosomal recessive, ClinGen) PMID:1346617 PMID:1627655; strong (autosomal recessive, Labcorp Genetics (formerly Invitae)) PMID:7749408 PMID:28220263; supportive (autosomal recessive, Orphanet) PMID:23430882; 3 more

Disease: beta-ketothiolase deficiency
Identifier: MONDO:0008760
